# establishment of localization in cell

Organism: Drosophila melanogaster
Source: Gene Ontology annotations
Aspect: biological process
Further genes annotated only to more specific terms: 790
Evidence codes: IEA electronic annotation

Any process, occurring in a cell, that localizes a substance or cellular component. This may occur via movement, tethering or selective degradation.

Genes annotated directly: involved in, IEA (15):
AP-1mu, Arf1, Arf4, Arf6, Arfrp1, Arl1, Arl2, Arl4, Arl5, Arl6, Arl8, CG17819, dnd, Rab26, Sar1

Identifier: GO:0051649
Synonyms: establishment of localisation in cell
Parent terms: is a establishment of localization; part of cellular localization
Child terms with annotated genes: neurotransmitter secretion (74); synaptic vesicle exocytosis (39); iron import into cell (6); synaptic vesicle recycling (39); establishment of germ plasm mRNA localization (1); intracellular transport (679); protein insertion into mitochondrial membrane (24); establishment of spindle localization (39); establishment of vesicle localization (43); establishment of Golgi localization (3); establishment of ER localization (1); substrate localization to autophagosome (5); synaptic vesicle lumen acidification (2); neurotransmitter loading into synaptic vesicle (8); neurotransmitter reuptake (4); synaptic vesicle cycle (87); presynaptic endocytosis (33)
